GO term: siRNA-mediated heterochromatin formation
Species: Bos taurus
Database: Gene Ontology annotations
Description: The formation of heterochromatin into a heterochromatin domain by a process mediated by a small interfering siRNA.
Identifier: GO:0141194
Parent terms: is a regulatory ncRNA-mediated heterochromatin formation
Aspect: biological process
Evidence codes: IBA biological aspect of ancestor

Genes annotated directly (1):
- TDRD3 (tudor domain containing 3): involved in, IBA
